microRNA set: regulation of histone modification (GO:0031056)
Species: Homo sapiens
Database: miEAA, GO Annotations indirect mature

microRNAs (54):
- hsa-miR-6840-3p
- hsa-miR-515-5p
- hsa-miR-550b-3p
- hsa-miR-371b-3p
- hsa-miR-15a-5p
- hsa-miR-6848-3p
- hsa-miR-4667-3p
- hsa-miR-1-3p
- hsa-miR-191-5p
- hsa-miR-4691-3p
- hsa-miR-26b-5p
- hsa-miR-658
- hsa-miR-92a-3p
- hsa-miR-6787-3p
- hsa-miR-519d-5p
- hsa-miR-6516-5p
- hsa-miR-1281
- hsa-miR-3925-3p
- hsa-miR-4695-3p
- hsa-miR-4290
- hsa-miR-4465
- hsa-miR-6843-3p
- hsa-miR-3157-5p
- hsa-miR-26a-5p
- hsa-miR-199b-5p
- hsa-miR-6736-3p
- hsa-miR-5695
- hsa-miR-193b-3p
- hsa-miR-874-3p
- hsa-miR-340-3p
- hsa-miR-16-5p
- hsa-miR-6086
- hsa-miR-660-3p
- hsa-miR-6827-3p
- hsa-miR-4485-5p
- hsa-miR-377-5p
- hsa-miR-1297
- hsa-miR-199a-5p
- hsa-miR-8080
- hsa-miR-4282
- hsa-miR-6890-3p
- hsa-miR-5694
- hsa-miR-3663-5p
- hsa-miR-6778-3p
- hsa-miR-1304-3p
- hsa-miR-1825
- hsa-miR-519e-5p
- hsa-miR-5000-5p
- hsa-miR-6807-5p
- hsa-miR-3613-3p
- hsa-miR-7846-3p
- hsa-miR-455-3p
- hsa-miR-6895-3p
- hsa-miR-4772-3p
